Organism: Drosophila melanogaster
Source: FlyEnrichr library GO Molecular Function 2018
Set type: genes annotated to a Gene Ontology molecular function

Genes (56):
- Afti (Aftiphilin)
- AP-1-2beta (Adaptor Protein complex 1/2, beta subunit)
- AP-1gamma (Adaptor Protein complex 1, gamma subunit)
- AP-1mu (Adaptor Protein complex 1, mu subunit)
- AP-1sigma (Adaptor Protein complex 1, sigma subunit)
- AP-2alpha (Adaptor Protein complex 2, alpha subunit)
- AP-2mu (Adaptor Protein complex 2, mu subunit)
- AP-2sigma (Adaptor Protein complex 2, sigma subunit)
- Apl (Apollo)
- Arts (Artemis)
- bai (baiser)
- bic (bicaudal)
- cdm (cadmus)
- CG10950 (uncharacterized protein)
- CG31229 (uncharacterized protein)
- CG32727 (uncharacterized protein)
- CG34132 (uncharacterized protein)
- CG4074 (uncharacterized protein)
- CG5498 (uncharacterized protein)
- CG7394 (uncharacterized protein)
- CG8219 (uncharacterized protein)
- CHOp24 (CHOp24)
- cm (carmine)
- Cog2 (Component of oligomeric golgi complex 2)
- Cog3 (Component of oligomeric golgi complex 3)
- Cse1 (Chromosome segregation 1)
- emb (embargoed)
- Fs(2)Ket (Female sterile (2) Ketel)
- g (garnet)
- Gga (Golgi-localized, gamma-adaptin ear containing, ARF binding protein)
- Impbeta11 (Importin beta11)
- Ipo9 (Importin 9)
- Kap-alpha1 (karyopherin alpha1)
- Karybeta3 (Karyopherin beta 3)
- msk (moleskin)
- Ntf-2 (Nuclear transport factor-2)
- Ntf-2r (Nuclear transport factor-2-related)
- Nxt1 (NTF2-related export protein 1)
- or (orange)
- p115 (p115)
- PGAP2 (Post-GPI attachment to proteins 2)
- rb (ruby)
- Sec61alpha (Sec61 alpha subunit)
- Sec63 (Secretory 63)
- Snx1 (Sorting nexin 1)
- Snx6 (Sorting nexin 6)
- Tango1 (Transport and Golgi organization 1)
- Tim10 (Translocase of inner membrane 10)
- Tim13 (Tim13)
- Tnpo (Transportin)
- Tnpo-SR (Transportin-Serine/Arginine rich)
- Trp1 (Translocation protein 1)
- Ttc1 (Tetratricopeptide repeat domain 1)
- Vps26 (Vacuolar protein sorting 26)
- Vps29 (Vacuolar protein sorting 29)
- Vps35 (Vacuolar protein sorting 35)

Gene list: protein transporter activity (GO:0008565)
